fatty acid elongation, saturated fatty acid
Arabidopsis thaliana, Gene Ontology annotations

Elongation of a saturated fatty acid chain.

Identifier: GO:0019367
Parent terms: is a fatty acid elongation
Aspect: biological process
Evidence codes: IBA biological aspect of ancestor

Genes annotated directly: involved in, IBA (4):
- HOS3-1 (GNS1/SUR4 membrane protein family)
- AT3G06470 (GNS1/SUR4 membrane protein family)
- AT1G75000 (GNS1/SUR4 membrane protein family)
- AT3G06460 (GNS1/SUR4 membrane protein family)
